GO term: negative regulation of protein secretion
Species: Dictyostelium discoideum
Database: Gene Ontology annotations
Description: Any process that stops, prevents, or reduces the frequency, rate or extent of the controlled release of a protein from a cell.
Identifier: GO:0050709
Synonyms: down regulation of protein secretion; down-regulation of protein secretion; downregulation of protein secretion
Parent terms: is a regulation of protein secretion; is a negative regulation of protein transport; is a negative regulation of secretion by cell
Regulates: negatively regulates protein secretion
Aspect: biological process
Evidence codes: IMP mutant phenotype

Genes annotated directly (1):
- cln3 (Batten's disease protein Cln3 family protein): acts upstream of or within, IMP (has input csbA; has input psiM; has input cmfA; has input ctsB; has input cprE) PMID:28365442
